Compound: BS-194
Species: Homo sapiens
Database: Probes & Drugs

Targets (20):
- CAMKK2 (calcium/calmodulin dependent protein kinase kinase 2): biochemical pActivity 5.61
- CCNB1 (cyclin B1): biochemical pActivity 7.48
- CCND1 (cyclin D1): biochemical pActivity 4.45
- CCNE1 (cyclin E1): biochemical pActivity 8.52
- CCNH (cyclin H): biochemical pActivity 6.6
- CCNT1 (cyclin T1): biochemical pActivity 7.05
- CDK1 (cyclin dependent kinase 1): inhibitor; biochemical pActivity 7.48
- CDK2 (cyclin dependent kinase 2): biochemical pActivity 8.52
- CDK4 (cyclin dependent kinase 4): biochemical pActivity 4.7
- CDK5 (cyclin dependent kinase 5): inhibitor; biochemical pActivity 7.52
- CDK6 (cyclin dependent kinase 6): biochemical pActivity 4.45
- CDK7 (cyclin dependent kinase 7): inhibitor; biochemical pActivity 6.6
- CDK8 (cyclin dependent kinase 8): biochemical pActivity 7.05
- CDK9 (cyclin dependent kinase 9): inhibitor; biochemical pActivity 7.05
- CSNK1A1 (casein kinase 1 alpha 1): biochemical pActivity 5.98
- DYRK1A (dual specificity tyrosine phosphorylation regulated kinase 1A): biochemical pActivity 5.68
- INSRR (insulin receptor related receptor): biochemical pActivity 5.75
- MAPK1 (mitogen-activated protein kinase 1): biochemical pActivity 5.51
- MAPK15 (mitogen-activated protein kinase 15): inhibitor; biochemical pActivity 6.48
- MAPK3 (mitogen-activated protein kinase 3): biochemical pActivity 5.43
